Organism: Mus musculus
Source: miEAA, miRWalk GO mature

microRNAs (13):
mmu-let-7b-5p mmu-miR-106b-5p mmu-miR-124-3p mmu-miR-136-5p mmu-miR-141-3p mmu-miR-15a-5p mmu-miR-17-5p mmu-miR-200b-3p mmu-miR-200c-3p mmu-miR-20a-5p mmu-miR-26a-5p mmu-miR-324-3p mmu-miR-758-3p

microRNA set: GO0005623 cell
